Relations of Homo sapiens PNPLA3 in curated interaction databases, through Pathway Commons

PNPLA3 interacts with AHNAK (IntAct/BioGRID) [PMID 30021884]; AKT2 (IntAct/BioGRID) [PMID 21988832]; HNRNPH1 (BioGRID) [PMID 26760575]; LINC00839 (BioGRID) [PMID 30631154]; MLXIPL (BioGRID) [PMID 34461288]; PEX14 (IntAct/BioGRID) [PMID 26186194, 28514442]; SLC27A2 (IntAct/BioGRID) [PMID 26186194, 28514442, 33961781]; SNX27 (IntAct/BioGRID) [PMID 21988832].